Gene set: regulation of wound healing (GO:0061041)
Species: Drosophila melanogaster
Database: FlyEnrichr library GO Biological Process GeneRIF Predicted zscore
Set type: genes predicted for the term from their co-expression with genes already linked to it

Genes (30):
- Akt (Akt kinase)
- cnk (connector enhancer of ksr)
- Dcr-1 (Dicer-1)
- disp (dispatched)
- enok (enoki mushroom)
- Ge-1 (Ge-1)
- Hem (HEM-protein)
- hyd (hyperplastic discs)
- Kdm2 (Lysine demethylase 2)
- kug (kugelei)
- kuz (kuzbanian)
- Map205 (Microtubule-associated protein 205)
- mei-41 (meiotic 41)
- mop (myopic)
- Nup98-96 (Nucleoporin 98-96kD)
- Pak3 (Pak3)
- pds5 (precocious dissociation of sisters 5)
- Pi3K92E (Phosphatidylinositol 3-kinase 92E)
- Polr2A (RNA polymerase II subunit A)
- rod (rough deal)
- Rok (Rho kinase)
- SMC1 (Structural maintenance of chromosomes 1)
- Sos (Son of sevenless)
- Spc105R (Spc105-related)
- Src42A (Src oncogene at 42A)
- Sym (Symplekin)
- tefu (telomere fusion)
- mTor (mechanistic Target of rapamycin)
- trr (trithorax-related)
- Vang (Van Gogh)
